heterocycle metabolic process (GO:0046483)
Mus musculus, miEAA, GO Annotations indirect mature

microRNAs (7):
- mmu-miR-3082-5p
- mmu-miR-3097-3p
- mmu-miR-320-3p
- mmu-miR-3473d
- mmu-miR-509-5p
- mmu-miR-674-5p
- mmu-miR-717
